ETS2 (ETS proto-oncogene 2, transcription factor)
Homo sapiens, ChEA3 tissue library, prostate

Content: genes co-expressed with the factor in samples of this tissue

Co-expressed genes (300):
TNFAIP3, KLF5, SMAD3, NR1D1, TACSTD2, FHL2, CLDN1, TRAF1, DST, IFFO2, TGIF1, INPP1, NTN4, NFE2L2, BHLHE40, FOXQ1, ADAMTS9, MPZL2, CD40, RGCC, KLF4, SLC20A2, PPP1R15A, STOM, KRT23,
NAV2, DUOXA1, PSTPIP2, PDLIM4, SLC14A1, IFNGR2, GADD45A, HBEGF, ZFP36L1, CD55, TIPARP, CEACAM1, ZSWIM6, SGPP2, GPRC5A, ATP2B4, WFDC2, MAST4, PIM1, PRDM1, IL4R, KRTAP3-1, SMCO2, EDN1, CLCF1,
DUSP5, FLRT3, NFKBIA, TPM4, PPP4R4, TIAM1, SOX7, ITGB8, GALNT5, GRB7, LGALS3, LAYN, RUNX1, B4GALNT3, MUC4, KLF10, FAM110C, MYZAP, SACK1B, CD59, GAREM1, KRT17P1, PHLDB2, SLC25A28, TJP2,
MAP3K8, ELK3, FGD6, NFIL3, KRT15, SNX9, MACC1, HAPLN3, DSC3, BMP2, ETS1, GABRR2, NHS, ARHGEF28, PELI1, ETV6, PLAUR, TRIM29, IRAK2, C3orf52, OTUD4, EVX2, SMURF1, EPAS1, IL7,
TRAF3IP2, PITPNC1, ADM, BACH2, A4GALT, STING1, RELB, VGLL1, N4BP1, BCL3, MTSS1, GRHL1, ITGA2, APOL1, SERPINB1, ELF1, MET, SERTAD2, ANXA1, LIMA1, IER5, STK24, LYST, CEBPD, ANKLE2,
CCL2, RUNX2, TTLL4, PISD, EGR4, GARIN4, SIK3, FAS, GABRE, NRG1, CWC25, IER3, AMPD3, CX3CL1, GRAMD2B, CD44, TNFAIP2, GADD45B, ARHGAP23, CLIC6, NLGN4Y, DUOX1, ARSJ, USP31, CLIP4,
ARHGAP21, RNF217, GNA15, ZNF750, AKIRIN2, IRF2, IL20, ELF3, ZBTB7C, FOSL2, PPARD, NIPAL4, SGK1, EVA1C, TNFRSF21, SH3RF2, ZFC3H1, WWC2, TEAD3, STAT5A, KLK10, ITPKC, LRRC8A, DEFB1, HCAR3,
NFKB1, TRIP10, PPTC7, SPRED2, HLA-E, CHST15, PTGS2, HIVEP2, IFNGR1, FMNL2, FOXO1, MYO1B, PML, UGCG, AGKP1, FGFR2, ITPRIP, ARAP2, MYO5B, RIPK4, PRSS22, LPAR6, CYP4F11, DAPP1, GABRP,
TMPRSS4, FBXO32, SERPINB3, SCAF4, PLAGL1, KLF7, OR2A3P, ADGRF4, PPL, NCOA7, VWA5A, ZNF655, RAD51AP2, SLK, SPRY2, KRT17P2, PNRC1, IFNE, DHRS9, PMAIP1, CEBPB, CREB5, SPART, TRIO, SERPINB2,
PTPRE, IFNAR2, AQP3, KDSR, SOWAHC, ARRDC2, GPX2, LYPD3, GPR87, BTG3, NPAS2, ABI1, MTUS1, CYP24A1, EZR, ARHGAP26, RNASE7, CDC50B, SYNJ2, BACE2, TRPV4, SWAP70, PXDC1, ZFP36L2, DRAM1,
EGFR, ANO6, FSTL3, DSE, VSNL1, SSH1, PGAP4, AC069513.1, USP53, LOXL4, MXD1, CBLC, FRMD4B, RP11-314N13.10, SLC16A5, B3GNT5, ITGA6, DEDD2, EMP1, MORC3, SCGB1A1, CPA6, NOTCH4, ELF4, AKR1C1,
MAPK6P3, GCSAM, ZSWIM4, DOCK9, RBMS1, B3GNT3, RARRES1, RP11-640B6.1, RP3-389A20.5, CXCL17, EPHX3, MALL, MMP7, RP11-635N19.2, DENND2C, TPBG, SALL3, KLF3, IL1RN, PTPRK, HCAR2, PLSCR1, ST6GALNAC2, TM4SF1, C11orf91
